Gps2 (G protein pathway suppressor 2) (part 3 of 4)
Mus musculus, TFLink, small- and large-scale evidence

Targets, continued:
Mex3b, Mex3c, Mex3d, Mfap1a, Mfap1b, Mfap3, Mfap3l, Mff, Mfge8, Mfhas1, Mfn1, Mfn2, Mfsd1, Mfsd11, Mfsd12, Mfsd2a, Mfsd2b, Mfsd6, Mfsd8, Mga, Mgam, Mgat1, Mgat2, Mgat3, Mgat4a,
Mgat4b, Mgat4c, Mgat4d, Mgat4e, Mgat4f, Mgat5, Mgl2, Mgll, Mgme1, Mgmt, Mgrn1, Mgst1, Mgst3, Mia, Mia2, Mia3, Mib1, Mib2, Mical1, Mical2, Micall1, Micall2, Micos10, Micos13, Micu1,
Micu3, Mid1, Mid1ip1, Mideas, Midn, Mief1, Mief2, Mien1, Mier1, Mier2, Mier3, Mif, Mif4gd, Miga1, Miga2, Miip, Milr1, Mims1, Mims2, Minar1, Mindy1, Mindy2, Mindy3, Mindy4, Mindy4b-ps,
Mink1, Minpp1, Mios, Miox, Mipep, Mipol1, Mis12, Mis18a, Mis18bp1, Misfa, Misp3, Mitd1, Mitf, Mix23, Mkks, Mkln1, Mknk1, Mknk2, Mkrn1, Mkrn2, Mkrn2os, Mks1, Mkx, Mlana, Mlec,
Mlf1, Mlf2, Mlh1, Mlip, Mlkl, Mllt1, Mllt10, Mllt11, Mllt3, Mllt6, Mlph, Mlst8, Mlx, Mlxip, Mlxipl, Mlycd, Mmaa, Mmab, Mmachc, Mmadhc, Mmd, Mme, Mmgt1, Mmgt2, Mmp10,
Mmp11, Mmp12, Mmp13, Mmp14, Mmp15, Mmp17, Mmp19, Mmp1a, Mmp20, Mmp24, Mmp28, Mmp3, Mmp7, Mmp8, Mmp9, Mmrn1, Mms19, Mms22l, Mmut, Mn1, Mnat1, Mnd1, Mndal, Mnmip1, Mnt,
Moap1, Mob1a, Mob1b, Mob2, Mob3a, Mob3b, Mob3c, Mob4, Mocos, Mocs1, Mocs2, Mocs3, Mog, Mogat1, Mogat2, Mogs, Mok, Mon1a, Mon1b, Mon2, Morc1, Morc2a, Morc3, Morf4l1, Morf4l2,
Morn1, Morn2, Morn4, Morn5, Mospd1, Mospd2, Mospd3, Mov10, Mov10l1, Mpc1, Mpc2, Mpdu1, Mpdz, Mpg, Mphosph10, Mphosph6, Mphosph8, Mphosph9, Mpi, Mplkip, Mpnd, Mpp1, Mpp2, Mpp3, Mpp4,
Mpp7, Mppe1, Mpped1, Mpped2, Mprip, Mpst, Mpv17, Mpv17l, Mpv17l2, Mpz, Mpzl1, Mpzl2, Mpzl3, Mr1, Mrap, Mras, Mrc2, Mre11a, Mreg, Mrfap1, Mrgbp, Mrgpra3, Mrgpra9, Mrgprg, Mrgprx2,
Mri1, Mrm1, Mrm2, Mrm3, Mrnip, Mroh1, Mroh2a, Mroh3, Mroh5, Mroh8, Mrpl1, Mrpl10, Mrpl11, Mrpl12, Mrpl13, Mrpl14, Mrpl15, Mrpl16, Mrpl17, Mrpl18, Mrpl19, Mrpl2, Mrpl20, Mrpl21, Mrpl22,
Mrpl23, Mrpl24, Mrpl27, Mrpl28, Mrpl3, Mrpl30, Mrpl32, Mrpl33, Mrpl34, Mrpl35, Mrpl36, Mrpl37, Mrpl38, Mrpl39, Mrpl4, Mrpl40, Mrpl41, Mrpl42, Mrpl43, Mrpl44, Mrpl45, Mrpl46, Mrpl47, Mrpl48, Mrpl49,
Mrpl50, Mrpl51, Mrpl52, Mrpl53, Mrpl55, Mrpl57, Mrpl58, Mrpl9, Mrps10, Mrps11, Mrps12, Mrps14, Mrps15, Mrps16, Mrps17, Mrps18a, Mrps18b, Mrps18c, Mrps2, Mrps21, Mrps22, Mrps23, Mrps24, Mrps25, Mrps26,
Mrps27, Mrps28, Mrps30, Mrps31, Mrps33, Mrps34, Mrps35, Mrps5, Mrps6, Mrps7, Mrps9, Mrrf, Mrs2, Mrtfa, Mrtfb, Mrto4, Ms4a13, Ms4a19, Ms4a4c, Ms4a5, Ms4a6b, Ms4a6c, Ms4a6d, Ms4a7, Msantd2,
Msh2, Msh3, Msh4, Msh5, Msh6, Msi2, Msl1, Msl2, Msl3, Msmo1, Msrb1, Msrb2, Msrb3, Mst1, Mst1r, Msto1, Msx1, Mt-Cyb, Mt1, Mt2, Mt3, Mta1, Mta2, Mta3, Mtap,
Mtarc1, Mtarc2, Mtbp, Mtch1, Mtch2, Mtcl1, Mtcl2, Mtco1, Mtco2, Mtcp1, Mtdh, Mterf1a, Mterf1b, Mterf2, Mterf3, Mterf4, Mtf1, Mtf2, Mtfmt, Mtfr1, Mtfr1l, Mtfr2, Mtg1, Mtg2, Mthfd1,
Mthfd1l, Mthfd2l, Mthfr, Mthfs, Mthfsd, Mtif2, Mtif3, Mtln, Mtm1, Mtmr1, Mtmr10, Mtmr11, Mtmr12, Mtmr14, Mtmr2, Mtmr3, Mtmr4, Mtmr6, Mtmr9, Mtnap1, Mtnd1, Mtnd2, Mtnd3, Mtnd4, Mtnd4l,
Mtnd5, Mtnr1a, Mto1, Mtor, Mtpap, Mtpn, Mtr, Mtres1, Mtrex, Mtrf1l, Mtrr, Mtss1, Mtss2, Mttp, Mturn, Mtus1, Mtx1, Mtx2, Mtx3, Muc13, Muc19, Muc2, Muc20, Muc21, Muc3a,
Muc4, Muc5ac, Mucl2, Mug1, Mul1, Mup11, Mup14, Mup18, Mup2, Mup20, Mup21, Mup3, Mup6, Mup7, Mus81, Mutyh, Mvb12a, Mvb12b, Mvd, Mvk, Mvp, Mx1, Mx2, Mxd1, Mxd3,
Mxd4, Mxi1, Mxra7, Mxra8, Myadml2, Myb, Mybbp1a, Mybl2, Mybpc1, Mybpc3, Myc, Mycbp, Mycbp2, Mycl, Myd88, Mydgf, Myef2, Myf5, Myg1, Myh10, Myh13, Myh14, Myh2, Myh4, Myh7b,
Myh9, Myl12a, Myl12b, Myl2, Myl3, Myl4, Myl6, Myl6b, Mylip, Mylk, Mynn, Myo10, Myo15b, Myo16, Myo18a, Myo18b, Myo19, Myo1b, Myo1c, Myo1d, Myo1e, Myo1g, Myo1h, Myo5a, Myo5b,
Myo6, Myo7a, Myo9a, Myo9b, Myorg, Mypop, Myrf, Myrfl, Myrip, Mysm1, Myt1, Mzf1, Mzt2, N4bp1, N4bp2, N4bp2l1, N4bp2l2, N4bp3, Naa10, Naa11, Naa12, Naa15, Naa16, Naa20, Naa25,
Naa30, Naa35, Naa38, Naa40, Naa50, Naa60, Naa80, Naaa, Naalad2, Nab1, Nab2, Nabp1, Nabp2, Naca, Nacc1, Nacc2, Nadk, Nadk2, Nadsyn1, Nae1, Naf1, Nagk, Naglu, Nagpa, Nags,
Naip5, Nampt, Nanog, Nanos1, Nanp, Nans, Nap1l1, Nap1l4, Nap1l5, Napa, Napb, Napepld, Napg, Naprt, Narf, Nars1, Nars2, Nasp, Nat10, Nat2, Nat8f1, Nat8f2, Nat8f3, Nat8f5, Nat8l,
Nat9, Natd1, Nav1, Nav2, Nav3, Naxd, Naxe, Nbas, Nbdy, Nbea, Nbeal1, Nbeal2, Nbn, Nbr1, Ncald, Ncam1, Ncam2, Ncapd2, Ncapg, Ncapg2, Ncaph, Ncaph2, Ncbp1, Ncbp2, Ncbp2as2,
Ncbp3, Nccrp1, Ncdn, Nceh1, Ncf1, Ncf2, Ncf4, Nck1, Nck2, Nckap1, Nckap1l, Nckap5, Nckap5l, Nckipsd, Ncln, Ncoa1, Ncoa2, Ncoa4, Ncoa5, Ncoa6, Ncoa7, Ncor2, Ncr1, Ncs1, Ncstn,
Ndc1, Ndc80, Nde1, Ndel1, Ndfip1, Ndfip2, Ndor1, Ndrg1, Ndrg2, Ndrg3, Ndrg4, Ndufa1, Ndufa10, Ndufa11, Ndufa12, Ndufa13, Ndufa2, Ndufa3, Ndufa5, Ndufa6, Ndufa7, Ndufa8, Ndufa9, Ndufab1, Ndufaf1,
Ndufaf2, Ndufaf3, Ndufaf4, Ndufaf5, Ndufaf6, Ndufaf7, Ndufaf8, Ndufb10, Ndufb2, Ndufb3, Ndufb4, Ndufb5, Ndufb6, Ndufb7, Ndufb8, Ndufb9, Ndufc1, Ndufc2, Ndufs1, Ndufs2, Ndufs3, Ndufs4, Ndufs5, Ndufs6, Ndufs7,
Ndufs8, Ndufv1, Ndufv2, Ndufv3, Neb, Nebl, Necab1, Necab2, Necap1, Necap2, Nectin1, Nectin2, Nectin3, Nedd1, Nedd4, Nedd4l, Nedd8, Nedd9, Negr1, Neil1, Neil3, Nek1, Nek11, Nek2, Nek3,
Nek4, Nek6, Nek7, Nek8, Nek9, Nelfa, Nelfb, Nelfcd, Nelfe, Nell1, Nemf, Nemp1, Nemp2, Nenf, Nepn, Net1, Neto2, Neu1, Neu2, Neu3, Neurl1a, Neurl1b, Neurl2, Neurl3, Neurl4,
Neurod6, Nexn, Nf1, Nf2, Nfam1, Nfat5, Nfatc2, Nfatc2ip, Nfatc3, Nfe2l1, Nfe2l2, Nfia, Nfib, Nfic, Nfil3, Nfix, Nfkb1, Nfkb2, Nfkbia, Nfkbib, Nfkbid, Nfkbie, Nfkbil1, Nfkbiz, Nfrkb,
Nfs1, Nfu1, Nfx1, Nfxl1, Nfya, Nfyb, Nfyc, Ngdn, Ngef, Ngly1, Ngrn, Nhej1, Nherf1, Nherf2, Nhlrc1, Nhlrc2, Nhlrc3, Nhsl1, Nhsl2, Niban1, Niban2, Nicol1, Nid2, Nif3l1, Nifk,
Nim1k, Nin, Ninj1, Ninj2, Ninl, Nip7, Nipa2, Nipal3, Nipbl, Nipsnap1, Nipsnap2, Nipsnap3a, Nipsnap3b, Nisch, Nit1, Nit2, Nkain1, Nkain2, Nkain4, Nkapd1, Nkapl, Nkiras1, Nkiras2, Nkrf, Nktr,
Nkx2-6, Nle1, Nlgn1, Nlgn2, Nlk, Nln, Nlrc4, Nlrp12, Nlrp1a, Nlrp1b, Nlrp3, Nlrx1, Nmbr, Nmd3, Nme1, Nme2, Nme3, Nme4, Nme6, Nme7, Nmi, Nmnat1, Nmnat2, Nmnat3, Nmral1,
Nmrk1, Nmt1, Nmt2, Nnat, Nnmt, Nnt, Noa1, Noazfp, Nob1, Nobox, Noc2l, Noc3l, Noc4l, Noct, Nod1, Nod2, Nol10, Nol11, Nol12, Nol3, Nol4, Nol6, Nol7, Nol8, Nol9,
Nolc1, Nom1, Nomo1, Nop10, Nop14, Nop16, Nop2, Nop53, Nop56, Nop58, Nop9, Nopchap1, Nos1ap, Nos2, Nosip, Nostrin, Notch1, Noto, Notum, Nova1, Nox1, Nox3, Nox4, Noxo1, Npas2,
Npat, Npc1, Npc2, Npcd, Npdc1, Npepl1, Npepps, Nphp1, Nphp3, Nphp4, Nphs1, Npl, Nploc4, Npm1, Npm3, Npnt, Npr1, Npr2, Nprl2, Nprl3, Npsr1, Nptn, Nptxr, Npy2r, Nqo1,
Nqo2, Nr0b2, Nr1d1, Nr1d2, Nr1h2, Nr1h3, Nr1h4, Nr1i2, Nr1i3, Nr2c1, Nr2c2, Nr2c2ap, Nr2f6, Nr3c2, Nr4a1, Nr4a2, Nr4a3, Nr5a2, Nr6a1, Nradd, Nras, Nrbf2, Nrbp1, Nrbp2, Nrdc,
Nrde2, Nrep, Nrf1, Nrg1, Nrg4, Nrip1, Nrm, Nrn1l, Nrp1, Nrp2, Nrros, Nrtn, Nrxn1, Nrxn2, Nrxn3, Nsa2, Nsd2, Nsd3, Nsf, Nsfl1c, Nsg1, Nsg2, Nsl1, Nsmaf, Nsmce1,
Nsmce2, Nsmce3, Nsmce4a, Nsmf, Nsrp1, Nsun2, Nsun3, Nsun4, Nsun5, Nsun6, Nt5c, Nt5c2, Nt5c3, Nt5c3b, Nt5dc1, Nt5dc3, Nt5e, Nt5el, Nt5m, Ntan1, Ntaq1, Ntf3, Nthl1, Ntm, Ntmt1,
Ntn1, Ntn3, Ntn5, Ntng1, Ntpcr, Ntrk3, Nts, Ntsr2, Nuak1, Nuak2, Nub1, Nubp1, Nubp2, Nubpl, Nucb1, Nucb2, Nucks1, Nucleolin, Nudc, Nudcd1, Nudcd2, Nudcd3, Nudt1, Nudt12, Nudt13,
Nudt16, Nudt16l1, Nudt17, Nudt18, Nudt19, Nudt21, Nudt22, Nudt3, Nudt4, Nudt5, Nudt6, Nudt7, Nudt8, Nudt9, Nuf2, Nufip1, Nufip2, Nuggc, Numa1, Numb, Numbl, Nup107, Nup133, Nup153, Nup155,
Nup160, Nup188, Nup205, Nup210, Nup214, Nup35, Nup37, Nup42, Nup43, Nup50, Nup54, Nup58, Nup85, Nup88, Nup93, Nupr1, Nus1, Nusap1, Nutf2, Nvl, Nwd1, Nwd2, Nxf1, Nxf2, Nxf7,
Nxn, Nxpe3, Nxpe5, Nxph1, Nxph3, Nxph4, Nxt1, Nxt2, Nyap1, Nyap2, Nynrin, Oacyl, Oaf, Oard1, Oas1a, Oas1f, Oas2, Oas3, Oasl1, Oasl2, Oat, Oaz1, Oaz2, Obi1, Obscn,
Obsl1, Oc90, Oca2, Ocel1, Ociad1, Ociad2, Ocln, Odad1, Odad3, Odad4, Odc1, Odf2, Odf2l, Odr4, Oga, Ogdh, Ogdhl, Ogfod1, Ogfod2, Ogfod3, Ogfr, Ogfrl1, Ogg1, Ogt, Oit3,
Ola1, Olfm1, Olfm3, Olfml2a, Olfml2b, Olfml3, Olig1, Olr1, Oma1, Omd, Omg, Omt2b, Onecut1, Onecut2, Oosp2, Opa1, Opa3, Opalin, Opcml, Oplah, Opn1sw, Opn3, Opn4, Oprk1, Oprm1,
Optc, Optn, Or10a2, Or10aa1, Or10ak7, Or10c1, Or10h1b, Or10h28, Or10j2, Or10j5, Or10k2, Or10v9, Or11m3, Or13a21, Or1ab2, Or1ad8, Or1e17, Or1e22, Or1e35, Or1i2, Or1j19, Or2a5, Or2aa1, Or2ag12, Or2ag2b,
Or2h2, Or2t43, Or2t47, Or3a1c, Or3a1d, Or3a4, Or4b1b, Or4c127, Or4d1, Or4d10b, Or4f14b, Or4k52, Or51aa2, Or51f1, Or51i1, Or51k1, Or52b1, Or52b2, Or52b4i, Or52d1, Or52n4, Or52x1, Or5af1, Or5g23, Or5k17,
Or5p66, Or5v1, Or5w18, Or6b2, Or6b3, Or6c208, Or6c38, Or6d15, Or6e1, Or6f2, Or6z7, Or8b12c, Or8b53, Or8b9, Or8s2, Or9k2, Or9m1b, Or9s14, Or9s15, Or9s23, Orai1, Orai2, Orai3, Orc1, Orc2,
Orc3, Orc4, Orc5, Orc6, Orm1, Orm2, Ormdl1, Ormdl2, Ormdl3, Os9, Osbp, Osbp2, Osbpl10, Osbpl11, Osbpl1a, Osbpl2, Osbpl3, Osbpl5, Osbpl6, Osbpl7, Osbpl8, Osbpl9, Oscp1, Oser1, Osgep,
Osgepl1, Osgin1, Osgin2, Osmr, Osr2, Ost4, Ostc, Ostf1, Ostm1, Otc, Otop1, Otos, Otub1, Otub2, Otud1, Otud3, Otud4, Otud5, Otud6b, Otud7a, Otud7b, Otulin, Otulinl, Otx1, Ovca2,
Ovgp1, Ovol1, Oxa1l, Oxct1, Oxld1, Oxnad1, Oxr1, Oxsm, Oxsr1, P2rx3, P2rx4, P2rx5, P2rx6, P2ry1, P2ry12, P2ry14, P2ry2, P2ry4, P2ry6, P3h1, P3h2, P3h3, P3h4, P4ha1, P4ha2,
P4ha3, P4hb, P4htm, Pa2g4, Pabir1, Pabir2, Pabpc1, Pabpc1l, Pabpc2, Pabpc4, Pabpc5, Pabpn1, Pacrg, Pacrgl, Pacs1, Pacs2, Pacsin2, Pacsin3, Padi2, Paf1, Pafah1b1, Pafah1b2, Pafah1b3, Pafah2, Pag1,
Pagr1b, Pah, Paics, Paip1, Paip2, Paip2b, Pak1ip1, Pak2, Pak3, Pak4, Pak6, Pakap, Palb2, Pald1, Palld, Palm, Palmd, Pals1, Pals2, Pam, Pam16, Pan2, Pan3, Pank1, Pank2,
Pank3, Pank4, Panx1, Panx3, Paox, Papola, Papolg, Pappa2, Papss1, Papss2, Paqr3, Paqr4, Paqr5, Paqr6, Paqr7, Paqr8, Paqr9, Pard3, Pard3b, Pard6a, Pard6b, Pard6g, Parg, Park7, Parl,
Parm1, Parn, Parp10, Parp11, Parp12, Parp14, Parp16, Parp2, Parp3, Parp4, Parp6, Parp9, Parpbp, Pars2, Parva, Parvb, Parvg, Pask, Pate1, Pate11, Pate12, Pate14, Pate2, Pate4, Patj,
Patl1, Patz1, Pawr, Pax1, Pax4, Pax6, Pax8, Paxbp1, Paxip1, Paxx, Pbk, Pbld1, Pbld2, Pbp2, Pbrm1, Pbx1, Pbx2, Pbx3, Pbx4, Pcbd1, Pcbd2, Pcbp1, Pcbp2, Pcbp3, Pcbp4,
Pcca, Pccb, Pcdh1, Pcdh10, Pcdh15, Pcdh17, Pcdh18, Pcdh19, Pcdh7, Pcdha4b, Pcdhb2, Pcdhga6, Pcdhga7, Pcdhga8, Pcdhgc3, Pced1a, Pced1b, Pcf11, Pcgf1, Pcgf2, Pcgf3, Pcgf5, Pcgf6, Pcid2, Pcif1,
Pck1, Pck2, Pclaf, Pclo, Pcm1, Pcmt1, Pcmtd1, Pcmtd2, Pcna, Pcnp, Pcnt, Pcnx1, Pcnx2, Pcnx3, Pcnx4, Pcolce, Pcp4l1, Pcsk4, Pcsk5, Pcsk6, Pcsk7, Pcsk9, Pctp, Pcx, Pcyox1,
Pcyox1l, Pcyt1a, Pcyt2, Pdap1, Pdcd10, Pdcd11, Pdcd2, Pdcd2l, Pdcd4, Pdcd5, Pdcd6, Pdcd6ip, Pdcd7, Pdcl, Pdcl3, Pde10a, Pde11a, Pde12, Pde1a, Pde1b, Pde1c, Pde3b, Pde4a, Pde4b, Pde4c,
Pde4d, Pde4dip, Pde6a, Pde6b, Pde6d, Pde7a, Pde7b, Pde8a, Pde9a, Pdf, Pdgfa, Pdgfb, Pdgfc, Pdgfra, Pdha1, Pdhb, Pdhx, Pdia2, Pdia3, Pdia4, Pdia5, Pdia6, Pdik1l, Pdk1, Pdk2,
Pdk3, Pdk4, Pdlim1, Pdlim2, Pdlim5, Pdlim7, Pdp1, Pdp2, Pdpk1, Pdpr, Pdrg1, Pds5a, Pds5b, Pdss1, Pdss2, Pdxdc1, Pdxk, Pdxp, Pdzd2, Pdzd7, Pdzd8, Pdzd9, Pdzk1, Pdzph1, Pdzrn3,
Pdzrn4, Pea15a, Peak1, Pear1, Pebp4, Pecam1, Pecr, Peds1, Peg10, Peg3, Peli1, Peli2, Peli3, Pelo, Pelp1, Pemt, Penk, Pepd, Per1, Per2, Per3, Perp, Pes1, Pet100, Pet117,
Pex1, Pex10, Pex11a, Pex11b, Pex11g, Pex12, Pex13, Pex14, Pex16, Pex19, Pex3, Pex5, Pex5l, Pex6, Pex7, Pf4, Pfas, Pfdn2, Pfdn4, Pfdn5, Pfdn6, Pfkfb1, Pfkfb2, Pfkfb3, Pfkfb4,
Pfkl, Pfkm, Pfkp, Pfn1, Pfn2, Pfn4, Pgam1, Pgam5, Pgap1, Pgap2, Pgap3, Pgap4, Pgap6, Pgbd1, Pgbd5, Pgd, Pgf, Pgghg, Pggt1b, Pgk1, Pgk2, Pgls, Pglyrp1, Pglyrp2, Pgm1,
Pgm2, Pgm2l1, Pgm3, Pgp, Pgpep1, Pgpep1l, Pgrmc1, Pgrmc2, Pgs1, Phactr1, Phactr2, Phactr4, Phax, Phb1, Phb2, Phc2, Phc3, Pheta1, Phex, Phf1, Phf10, Phf11b, Phf12, Phf13, Phf14,
Phf19, Phf20, Phf20l1, Phf21a, Phf21b, Phf23, Phf24, Phf3, Phf5a, Phf7, Phf8, Phip, Phka1, Phka2, Phkb, Phkg1, Phkg2, Phlda1, Phlda3, Phldb1, Phldb2, Phldb3, Phlpp1, Phlpp2, Phospho1,
Phospho2, Phpt1, Phrf1, Phtf1, Phtf2, Phxr4, Phyh, Phyhd1, Phyhip, Phyhipl, Phykpl, Pi16, Pi4k2a, Pi4k2b, Pi4ka, Pi4kb, Pianp, Pias1, Pias2, Pias3, Pias4, Picalm, Pick1, Pid1, Pidd1,
Pierce2, Piezo1, Piezo2, Piga, Pigb, Pigc, Pigf, Pigg, Pigh, Pigk, Pigl, Pigm, Pign, Pigo, Pigp, Pigq, Pigr, Pigs, Pigt, Pigu, Pigv, Pigw, Pigx, Pigyl, Pigz,
Pih1d1, Pih1d2, Pik3ap1, Pik3c2a, Pik3c2b, Pik3c2g, Pik3c3, Pik3ca, Pik3cb, Pik3cd, Pik3cg, Pik3ip1, Pik3r1, Pik3r2, Pik3r3, Pik3r4, Pik3r5, Pikfyve, Pilra, Pilrb1, Pilrb2, Pim3, Pimreg, Pin1, Pin4,
Pink1, Pinlyp, Pinx1, Pip4k2a, Pip4k2b, Pip4k2c, Pip4p1, Pip5k1a, Pip5k1b, Pip5k1c, Pip5kl1, Pipox, Pir, Pisd, Pithd1, Pitpna, Pitpnb, Pitpnc1, Pitpnm1, Pitpnm2, Pitpnm3, Pitrm1, Pitx2, Pitx3, Piwil2,
Piwil4, Pja1, Pja2, Pjvk, Pkd1, Pkd2, Pkd2l1, Pkd2l2, Pkdcc, Pkdrej, Pkia, Pkib, Pkig, Pklr, Pkm, Pkmyt1, Pkn1, Pkn2, Pkn3, Pknox1, Pknox2, Pkp1, Pkp2, Pkp3, Pkp4,
Pla1a, Pla2g12a, Pla2g12b, Pla2g15, Pla2g2c, Pla2g2e, Pla2g4a, Pla2g4b, Pla2g4e, Pla2g4f, Pla2g6, Pla2r1, Plaa, Plaat1, Plaat3, Plaat5, Plac8, Plag1, Plagl2, Plau, Plaur, Plb1, Plbd2, Plcb1, Plcb3,
Plcb4, Plcd1, Plcd3, Plcd4, Plce1, Plcg1, Plcg2, Plch1, Plch2, Plcl1, Plcl2, Plcxd1, Plcxd2, Pld1, Pld2, Pld3, Pld4, Pld6, Plec, Plek, Plek2, Plekha1, Plekha2, Plekha3, Plekha4,
Plekha5, Plekha6, Plekha7, Plekha8, Plekhb1, Plekhb2, Plekhf1, Plekhf2, Plekhg1, Plekhg2, Plekhg3, Plekhg5, Plekhg6, Plekhh3, Plekhj1, Plekhm1, Plekhm2, Plekhm3, Plekho2, Plekhs1, Plg, Plgrkt, Plin2, Plin3, Plin4,
Plin5, Plk1, Plk2, Plk3, Plk4, Plk5, Pllp, Plod1, Plod2, Plod3, Plpbp, Plpp1, Plpp2, Plpp3, Plpp5, Plpp6, Plppr2, Plppr5, Plrg1, Pls1, Pls3, Plscr1, Plscr2, Plscr3, Plvap,
Plxdc1, Plxna1, Plxna2, Plxnb1, Plxnb2, Plxnc1, Plxnd1, Pm20d1, Pm20d2, Pmaip1, Pmel, Pmepa1, Pmf1, Pmfbp1, Pmis2, Pml, Pmm1, Pmm2, Pmp22, Pmpca, Pmpcb, Pms1, Pms2, Pmvk, Pnisr,
Pnkd, Pnkp, Pnlip, Pnliprp2, Pnma2, Pnma5, Pnmt, Pnn, Pno1, Pnp, Pnpla2, Pnpla3, Pnpla6, Pnpla7, Pnpla8, Pnpo, Pnpt1, Pnrc1, Pnrc2, Poc1a, Poc1b, Poc5, Podn, Podnl1, Podxl2,
Pofut1, Pofut2, Pofut4, Pogk, Poglut1, Poglut2, Pogz, Pola1, Pola2, Polb, Pold1, Pold2, Pold3, Pold4, Poldip2, Poldip3, Pole, Pole2, Pole3, Pole4, Polg, Polg2, Polh, Poli, Polk,
Polm, Poln, Polq, Polr1a, Polr1b, Polr1c, Polr1d, Polr1e, Polr1f, Polr1h, Polr1has, Polr2a, Polr2b, Polr2c, Polr2d, Polr2e, Polr2f, Polr2g, Polr2h, Polr2i, Polr2j, Polr2k, Polr2l, Polr2m, Polr3a,
Polr3b, Polr3c, Polr3d, Polr3e, Polr3f, Polr3g, Polr3gl, Polr3h, Polr3k, Polrmt, Pom121, Pom121l12, Pomc, Pomgnt1, Pomk, Pomp, Pomt1, Pon1, Pon2, Pon3, Pop1, Pop4, Pop5, Pop7, Popdc2,
Por, Porcn, Postn, Pot1a, Pot1b, Pou1f1, Pou2af3, Pou2f1, Pou2f2, Pou4f3, Pou6f1, Pou6f2, Ppa1, Ppa2, Ppan, Ppara, Ppard, Ppargc1a, Ppargc1b, Ppat, Ppbp, Ppcdc, Ppcs, Ppdpf, Ppef1,
Ppfia1, Ppfia2, Ppfia3, Ppfia4, Ppfibp1, Ppfibp2, Pphln1, Ppia, Ppib, Ppic, Ppid, Ppie, Ppif, Ppig, Ppih, Ppil1, Ppil2, Ppil3, Ppil4, Ppil6, Ppip5k1, Ppip5k2, Ppl, Ppm1a, Ppm1b,
Ppm1d, Ppm1e, Ppm1f, Ppm1g, Ppm1h, Ppm1j, Ppm1k, Ppm1l, Ppm1m, Ppme1, Ppp1ca, Ppp1cb, Ppp1cc, Ppp1r10, Ppp1r11, Ppp1r12a, Ppp1r12b, Ppp1r12c, Ppp1r13b, Ppp1r13l, Ppp1r14b, Ppp1r14bl, Ppp1r15a, Ppp1r15b, Ppp1r16a,
Ppp1r16b, Ppp1r18, Ppp1r1b, Ppp1r1c, Ppp1r2, Ppp1r21, Ppp1r27, Ppp1r35, Ppp1r36dn, Ppp1r37, Ppp1r3b, Ppp1r3c, Ppp1r3d, Ppp1r3e, Ppp1r3f, Ppp1r42, Ppp1r7, Ppp1r8, Ppp1r9a, Ppp1r9b, Ppp2ca, Ppp2cb, Ppp2r1a, Ppp2r1b, Ppp2r2a,
Ppp2r2d, Ppp2r3a, Ppp2r3d, Ppp2r5a, Ppp2r5b, Ppp2r5c, Ppp2r5d, Ppp2r5e, Ppp3ca, Ppp3cb, Ppp3cc, Ppp3r1, Ppp4c, Ppp4r1, Ppp4r2, Ppp4r3a, Ppp4r3b, Ppp4r4, Ppp5c, Ppp6c, Ppp6r1, Ppp6r2, Ppp6r3, Pprc1, Ppt2,
Pptc7, Ppwd1, Pqbp1, Pradc1, Praf2, Prag1, Pram1, Prb1a, Prb1c, Prc1, Prcc, Prcd, Prcp, Prdm1, Prdm10, Prdm11, Prdm15, Prdm16, Prdm2, Prdm4, Prdm5, Prdm6, Prdm8, Prdm9, Prdx1,
Prdx2, Prdx3, Prdx4, Prdx5, Prdx6, Preb, Prelid1, Prelid2, Prelid3b, Prep, Prepl, Prex1, Prex2, Prf1, Prg4, Prickle1, Prickle2, Prickle3, Prickle4, Prim1, Prim2, Primpol, Prkaa1, Prkaa2, Prkab1,
Prkab2, Prkaca, Prkacb, Prkag1, Prkag2, Prkar1a, Prkar1b, Prkar2a, Prkar2b, Prkca, Prkcb, Prkcd, Prkce, Prkci, Prkcsh, Prkcz, Prkd2, Prkd3, Prkdc, Prkg1, Prkg2, Prkn, Prkra, Prkrip1, Prl6a1,
Prlh, Prlr, Prmt2, Prmt3, Prmt5, Prmt7, Prmt9, Prn, Prnp, Prob1, Proc, Procr, Prodh, Prodh2, Prok1, Prok2, Prokr1, Prom1, Prop1, Prorp, Prorsd1, Pros1, Proser1, Proser2, Proser3,
Prox1, Proz, Prpf18, Prpf19, Prpf3, Prpf31, Prpf38a, Prpf38b, Prpf39, Prpf4, Prpf40a, Prpf40b, Prpf4b, Prpf6, Prpf8, Prps1, Prps1l3, Prpsap1, Prpsap2, Prr11, Prr12, Prr13, Prr14, Prr14l, Prr15l,
Prr23a1, Prr3, Prr33, Prr5, Prr9, Prrc1, Prrc2a, Prrc2b, Prrc2c, Prrg1, Prrg2, Prrg4, Prrt1, Prrt4, Prrx1, Prrx2, Prss16, Prss21, Prss23, Prss27, Prss28, Prss29, Prss30, Prss36, Prss40,
Prss42, Prss45, Prss46, Prss47, Prss50, Prss51, Prss59, Prss8, Prtg, Prune1, Prune2, Prx, Prxl2a, Prxl2b, Prxl2c, Psap, Psat1, Psd3, Psd4, Psen1, Psen2, Psenen, Psg18, Psg19, Psip1,
Pskh1, Psma1, Psma2, Psma3, Psma4, Psma5, Psma6, Psma7, Psma8, Psmb1, Psmb11, Psmb2, Psmb3, Psmb4, Psmb5, Psmb6, Psmb7, Psmb8, Psmb9, Psmc1, Psmc2, Psmc3, Psmc3ip, Psmc4, Psmc5,
Psmc6, Psmd1, Psmd11, Psmd12, Psmd13, Psmd14, Psmd2, Psmd3, Psmd4, Psmd5, Psmd6, Psmd7, Psmd8, Psmd9, Psme1, Psme2, Psme3, Psme3ip1, Psme4, Psmf1, Psmg1, Psmg2, Psmg3, Psmg4, Pspc1,
Psph, Psrc1, Pstk, Pstpip1, Pstpip2, Ptafr, Ptbp1, Ptbp2, Ptbp3, Ptcd1, Ptcd2, Ptcd3, Ptch1, Ptch2, Ptchd1, Ptchd1as, Ptchd3, Ptdss2, Pten, Pter, Ptger2, Ptger4, Ptges, Ptges2, Ptges3,
Ptges3l, Ptgfr, Ptgfrn, Ptgr2, Ptgr3, Ptgs1, Ptgs2, Pth1r, Pth2r, Ptk2, Ptk2b, Ptk7, Ptma, Ptms, Ptov1, Ptp4a1, Ptp4a2, Ptp4a3, Ptpa, Ptpdc1, Ptpn1, Ptpn11, Ptpn12, Ptpn13, Ptpn18,
Ptpn2, Ptpn21, Ptpn22, Ptpn23, Ptpn3, Ptpn4, Ptpn5, Ptpn6, Ptpn7, Ptpn9, Ptpra, Ptprb, Ptprc, Ptprd, Ptprf, Ptprg, Ptprj, Ptprk, Ptprm, Ptprn, Ptpro, Ptprs, Ptprt, Ptpru, Ptrh1,
Ptrh2, Ptrhd1, Pts, Pttg1, Pttg1ip, Pttg1ip2, Ptx3, Puf60, Pum1, Pum2, Pum3, Pura, Purb, Purg, Pus1, Pus10, Pus3, Pus7, Pus7l, Pusl1, Pvr, Pwp1, Pwp2, Pwwp2a, Pwwp2b,
Pwwp3a, Pwwp3b, Pxdc1, Pxk, Pxmp2, Pxn, Pxylp1, Pycr1, Pycr2, Pycr3, Pygl, Pygm, Pygo2, Pym1, Pyroxd1, Pyroxd2, Pyurf, Pzp2, Qars1, Qdpr, Qki, Qng1, Qpctl, Qprt, Qrfp,
Qrich1, Qrsl1, Qser1, Qsox1, Qtgal, Qtman, Qtrt1, Qtrt2, R3hcc1, R3hcc1l, R3hdm1, R3hdm2, R3hdm4, Rab10, Rab11a, Rab11b, Rab11fip1, Rab11fip2, Rab11fip3, Rab11fip4, Rab11fip5, Rab12, Rab13, Rab14, Rab15,
Rab17, Rab18, Rab19, Rab1a, Rab20, Rab21, Rab22a, Rab23, Rab24, Rab26, Rab29, Rab2a, Rab2b, Rab30, Rab31, Rab32, Rab33b, Rab34, Rab35, Rab36, Rab39a, Rab39b, Rab3a, Rab3c, Rab3d,
Rab3gap1, Rab3gap2, Rab3il1, Rab3ip, Rab40b, Rab40c, Rab43, Rab4a, Rab4b, Rab5a, Rab5b, Rab5c, Rab5if, Rab6a, Rab7, Rab7b, Rab8a, Rab9, Rabac1, Rabep1, Rabep2, Rabepk, Rabgap1, Rabgap1l, Rabgef1,
Rabggta, Rabggtb, Rabif, Rabl2, Rabl3, Rabl6, Rac1, Rac2, Rac3, Racgap1, Rack1, Rad1, Rad17, Rad18, Rad21, Rad23a, Rad23b, Rad50, Rad51, Rad51ap1, Rad51ap2, Rad51b, Rad51c, Rad51d, Rad52,
Rad54b, Rad54l2, Rad9a, Rad9b, Radil, Rae1, Raet1d, Raet1e, Raf1, Rag1, Rai1, Rai14, Rai2, Rala, Ralb, Ralbp1, Ralgapa1, Ralgapa2, Ralgapb, Ralgds, Ralgps1, Ralgps2, Raly, Ralyl, Ramac,
Ramacl, Ramp1, Ramp2, Ran, Ranbp1, Ranbp10, Ranbp17, Ranbp2, Ranbp3, Ranbp3l, Ranbp6, Ranbp9, Rangap1, Rap1a, Rap1b, Rap1gap, Rap1gds1, Rap2a, Rap2c, Rapgef1, Rapgef2, Rapgef3, Rapgef4, Rapgef6, Rapgefl1,
Raph1, Rara, Rarb, Rarg, Rarres1, Rarres2, Rars1, Rars2, Rasa1, Rasa2, Rasa3, Rasa4, Rasal1, Rasal2, Rasal3, Rasd1, Rasd2, Rasef, Rasgef1b, Rasgrf1, Rasgrf2, Rasgrp2, Rasgrp3, Rasip1, Rasl10b,
Rasl11a, Rasl11b, Rasl2-9, Rassf1, Rassf10, Rassf2, Rassf3, Rassf5, Rassf6, Rassf7, Rassf8, Rassf9, Raver1, Rb1, Rb1cc1, Rbak, Rbbp4, Rbbp5, Rbbp6, Rbbp7, Rbbp8, Rbbp9, Rbck1, Rbfa, Rbfox2,
Rbfox3, Rbis, Rbks, Rbl1, Rbl2, Rbm11, Rbm12, Rbm12b1, Rbm12b2, Rbm14, Rbm15, Rbm15b, Rbm17, Rbm18, Rbm19, Rbm20, Rbm22, Rbm25, Rbm26, Rbm27, Rbm28, Rbm3, Rbm33, Rbm34, Rbm38,
Rbm39, Rbm4, Rbm42, Rbm43, Rbm44, Rbm45, Rbm47, Rbm48, Rbm4b, Rbm5, Rbm6, Rbm7, Rbm8a, Rbms1, Rbms2, Rbmx, Rbmxl1, Rbmxl2, Rbp1, Rbp4, Rbp7, Rbpj, Rbpjl, Rbpms, Rbpms2,
Rbsn, Rbx1, Rc3h1, Rc3h2, Rcan1, Rcan2, Rcan3, Rcbtb1, Rcbtb2, Rcc1, Rcc1l, Rcc2, Rccd1, Rce1, Rchy1, Rcl1, Rcn2, Rcor1, Rcor2, Rcor3, Rcsd1, Rcvrn, Rd3l, Rdh1, Rdh10,
Rdh13, Rdh14, Rdh16, Rdh16f1, Rdh16f2, Rdh19, Rdh5, Rdh7, Rdh8, Rdh9, Rdm1, Rdx, Rec114, Reck, Recql, Recql4, Recql5, Reep3, Reep4, Reg2, Rela, Relb, Relch, Rell1, Rell2,
Reln, Relt, Rem2, Renbp, Repin1, Reps1, Rer1, Rere, Rerg, Resf1, Resp18, Rest, Retnlb, Retreg1, Retreg2, Retreg3, Retsat, Rev1, Rev3l, Rex1bd, Rexo1, Rexo2, Rexo4, Rexo5, Rfc1,
Rfc2, Rfc3, Rfc4, Rfc5, Rfesd, Rffl, Rfk, Rflnb, Rfng, Rft1, Rftn1, Rftn2, Rfwd3, Rfx1, Rfx2, Rfx3, Rfx4, Rfx5, Rfx7, Rfxap, Rgcc, Rgl1, Rgl2, Rgl3, Rgmb,
Rgn, Rgp1, Rgr, Rgs1, Rgs10, Rgs12, Rgs14, Rgs16, Rgs17, Rgs19, Rgs2, Rgs3, Rgs5, Rgs7, Rgs8, Rgs9bp, Rgsl1, Rhbdd1, Rhbdd2, Rhbdd3, Rhbdf1, Rhbdf2, Rhbdl1, Rhcg, Rhd,
Rheb, Rhebl1, Rhno1, Rhoa, Rhob, Rhobtb1, Rhobtb2, Rhobtb3, Rhoc, Rhod, Rhof, Rhog, Rhoh, Rhoq, Rhot1, Rhot2, Rhou, Rhox8, Rhpn1, Rhpn2, Ribc1, Ric1, Ric8a, Ric8b, Rictor,
Rida, Rif1, Rigi, Riiad1, Rilp, Rilpl1, Rimklb, Rims1, Rims3, Rin1, Rin2, Rin3, Ring1, Rint1, Riok1, Riok2, Riok3, Riox1, Riox2, Ripk1, Ripk2, Ripk4, Ripor1, Ripor2, Ripor3,
Ripply1, Rit1, Rita1, Rlf, Rln1, Rmc1, Rmdn1, Rmdn2, Rmdn3, Rmi1, Rmi2, Rmnd1, Rmnd5a, Rmnd5b, Rmp64, Rnase12, Rnase2a, Rnase2b, Rnase4, Rnase6, Rnaseh1, Rnaseh2a, Rnaseh2b, Rnaseh2c, Rnasek,
Rnasel, Rnaset2a, Rnaset2b, Rnd1, Rnd2, Rnd3, Rnf10, Rnf103, Rnf11, Rnf111, Rnf113a1, Rnf113a2, Rnf114, Rnf115, Rnf121, Rnf122, Rnf123, Rnf125, Rnf126, Rnf128, Rnf13, Rnf130, Rnf135, Rnf138, Rnf139,
Rnf14, Rnf141, Rnf144a, Rnf144b, Rnf145, Rnf146, Rnf149, Rnf150, Rnf152, Rnf157, Rnf166, Rnf167, Rnf168, Rnf169, Rnf17, Rnf170, Rnf181, Rnf182, Rnf185, Rnf187, Rnf19a, Rnf19b, Rnf2, Rnf20, Rnf207,
Rnf212, Rnf213, Rnf214, Rnf215, Rnf216, Rnf217, Rnf220, Rnf24, Rnf25, Rnf26, Rnf31, Rnf32, Rnf34, Rnf38, Rnf39, Rnf4, Rnf40, Rnf41, Rnf43, Rnf44, Rnf5, Rnf6, Rnf7, Rnf7l, Rnf8,
Rnft1, Rnft2, Rngtt, Rnh1, Rnls, Rnmt, Rnpc3, Rnpep, Rnpepl1, Rnps1, Ro60, Robo1, Robo2, Robo3, Rock1, Rock2, Rogdi, Rom1, Romo1, Ropn1, Ropn1l, Ror1, Ror2, Rora, Rorb,
Rorc, Rp9, Rpa1, Rpa3, Rpain, Rpap1, Rpap2, Rpap3, Rpe, Rpf1, Rpf2, Rpgrip1, Rpgrip1l, Rph3al, Rpia, Rpl10, Rpl10a, Rpl11, Rpl12, Rpl13, Rpl13a, Rpl14, Rpl15, Rpl17, Rpl18,
Rpl18a, Rpl19, Rpl21, Rpl22, Rpl22l1, Rpl23, Rpl23a, Rpl24, Rpl26, Rpl27, Rpl27a, Rpl28, Rpl29, Rpl3, Rpl30, Rpl31, Rpl32, Rpl34, Rpl35, Rpl35a, Rpl36, Rpl36a, Rpl37, Rpl37a, Rpl38,
Rpl39, Rpl4, Rpl41, Rpl5, Rpl6, Rpl7, Rpl7a, Rpl7l1, Rpl8, Rpl9, Rplp0, Rplp1, Rplp2, Rpn1, Rpn2, Rpp14, Rpp25l, Rpp30, Rpp40, Rprd1a, Rprd1b, Rprd2, Rprm, Rps10, Rps11,
Rps12, Rps13, Rps14, Rps15, Rps15a, Rps16, Rps17, Rps18, Rps19, Rps19bp1, Rps2, Rps20, Rps21, Rps23, Rps23rg1, Rps24, Rps25, Rps26, Rps27, Rps27a, Rps27l, Rps28, Rps29, Rps3, Rps3a1,
Rps4x, Rps5, Rps6, Rps6ka1, Rps6ka2, Rps6ka4, Rps6ka5, Rps6kb1, Rps6kb2, Rps6kc1, Rps6kl1, Rps7, Rps8, Rps9, Rptor, Rpusd2, Rpusd3, Rpusd4, Rrad, Rraga, Rragc, Rragd, Rras, Rras2, Rrbp1,
Rreb1, Rrm1, Rrm2, Rrm2b, Rrn3, Rrp1, Rrp12, Rrp15, Rrp1b, Rrp36, Rrp7a, Rrp8, Rrp9, Rrs1, Rs1, Rsad1, Rsad2, Rsbn1, Rsbn1l, Rsf1, Rskr, Rsl1, Rsl1d1, Rsl24d1, Rsph1,
Rsph10b, Rsph3a, Rsph3b, Rsph4a, Rsph9, Rspo2, Rspo3, Rspry1, Rsrc1, Rsrc2, Rsrp1, Rtbdn, Rtca, Rtcb, Rtel1, Rtf1, Rtf2, Rtkn, Rtkn2, Rtl5, Rtl9, Rtn1, Rtn3, Rtn4, Rtn4ip1,
Rtn4r, Rtn4rl1, Rtp2, Rtp3, Rtp4, Rtraf, Rttn, Rubcn, Rubcnl, Rufy1, Rufy2, Rufy3, Rufy4, Rundc1, Rundc3a, Rundc3b, Runx1t1, Runx2, Runx3, Rusc1, Rusc2, Rusf1, Ruvbl1, Ruvbl2, Rwdd1,
Rwdd2a, Rwdd3, Rwdd4a, Rxfp2, Rxra, Rxrb, Rxrg, Rxylt1, Rybp, Ryk, Ryr3, S100a1, S100a10, S100a11, S100a13, S100a16, S100a3, S100a4, S100a6, S100a7a, S100a8, S100a9, S100pbp, S100z, S1pr1,
S1pr2, S1pr5, Saa1, Saa2, Saa4, Saal1, Sack1a, Sack1c, Sack1d, Sack1e, Sack1g, Sacm1l, Sacs, Sae1, Safb, Safb2, Sag, Sall4, Samd1, Samd12, Samd13, Samd4, Samd5, Samd7, Samd8,
Samd9l, Samhd1, Samm50, Samsn1, Samtor, Sanbr, Sap30, Sap30bp, Sap30l, Sapcd2, Sar1a, Sar1b, Saraf, Sardh, Sarm1, Sarnp, Sars1, Sart1, Sart3, Sash1, Sass6, Sat1, Satb1, Satb2, Satl1,
Sav1, Saxo1, Saxo2, Saxo5, Saxo6, Saysd1, Sbds, Sbf1, Sbf2, Sbk1, Sbk2, Sbno1, Sbno2, Sbp, Sbpl, Sbspon, Sc5d, Scaf1, Scaf11, Scaf4, Scaf8, Scai, Scamp1, Scamp2, Scamp3,
Scamp4, Scamp5, Scand1, Scap, Scarb1, Scarb2, Sccpdh, Scd2, Scfd1, Scfd2, Scg2, Scg5, Scgb1a1, Scgb2a2, Scgb2b27, Scgb2b3, Schip1, Scimp, Sclt1, Scly, Scmh1, Scml4, Scn11a, Scn1a, Scn1b,
Scn2a, Scn3b, Scn4a, Scn7a, Scn8a, Scn9a, Scnm1, Scnn1g, Sco1, Sco2, Scp2, Scpep1, Scrib, Scrn1, Scrn2, Scrn3, Scrt1, Sctr, Scube1, Scyl1, Scyl2, Scyl3, Sdad1, Sdc1, Sdc2,
Sdc4, Sdcbp, Sdccag8, Sde2, Sdf2, Sdf2l1, Sdf4, Sdha, Sdhaf2, Sdhaf3, Sdhaf4, Sdhb, Sdhc, Sdhd, Sdk1, Sdk2, Sdr42e1, Sdr9c7, Sds, Sdsl, Sebox, Sec11a, Sec11c, Sec13, Sec14l1,
Sec14l2, Sec14l4, Sec14l5, Sec16a, Sec16b, Sec22a, Sec22b, Sec22c, Sec23a, Sec23b, Sec24a, Sec24b, Sec24c, Sec24d, Sec31a, Sec31b, Sec61a1, Sec61a2, Sec61b, Sec61g, Sec62, Sec63, Secisbp2, Secisbp2l, Sectm1b,
Seh1l, Sel1l, Sel1l3, Selenbp1, Selenbp2, Selenof, Selenoh, Selenoi, Selenok, Selenom, Selenoo, Selenop, Selenos, Selenot, Selenow, Sell, Selp, Selplg, Sem1, Sema3a, Sema3b, Sema3c, Sema3d, Sema3e, Sema3f,
Sema4a, Sema4b, Sema4c, Sema4d, Sema4f, Sema4g, Sema5b, Sema6a, Sema6b, Sema6c, Sema6d, Semg1, Senp1, Senp2, Senp3, Senp5, Senp6, Senp7, Senp8, Sephs1, Sephs2, Sepsecs, Septin10, Septin11, Septin12,
Septin14, Septin2, Septin4, Septin7, Septin8, Septin9, Serac1, Serbp1, Serf1, Serf2, Sergef, Serhl, Serinc1, Serinc2, Serinc3, Serinc4, Serinc5, Serp1, Serpina10, Serpina11, Serpina1a, Serpina1b, Serpina1c, Serpina1d, Serpina1e
